Organism: Rattus norvegicus
Source: Rat Genome Database disease ontology annotations
Evidence codes: ISO sequence orthology

Genes annotated directly (2):
- Gcg (glucagon): ISO from CTD PMID:7359351
- Cyp1a1 (cytochrome P450, family 1, subfamily a, polypeptide 1): ISO from CTD PMID:26988683

Disease: Sinus Tachycardia
Simple rapid heartbeats caused by rapid discharge of impulses from the SINOATRIAL NODE, usually between 100 and 180 beats/min in adults. It is characterized by a gradual onset and termination. Sinus tachycardia is common in infants, young children, and adults during strenuous physical activities.
Identifier: DOID:9006638
Synonyms: Sinus Tachycardias
Parent terms: is a Supraventricular Tachycardia
